SHANK1 (Homo sapiens): relations recorded in curated interaction databases

SHANK1 interacts with ABCA1 (HPRD) [PMID 16192279]; ACE2 (IntAct/BioGRID) [PMID 33436498, 34835087, 888800000366]; ADGRB2 (IntAct/BioGRID/HPRD) [PMID 10964907]; ADGRL1 (BIND/HPRD) [PMID 10964907]; ADGRL2 (IntAct/BioGRID/HPRD) [PMID 10964907]; ARHGEF7 (BioGRID/HPRD) [PMID 12626503]; BAIAP2 (BioGRID/HPRD) [PMID 12504591, 15255944]; BAIAP2L1 (IntAct/DIP) [PMID 21098279]; BRCA2 (BioGRID) [PMID 27433848]; CACNA1D (IntAct) [PMID 30058071]; DLG4 (BioGRID/HPRD) [PMID 10433268, 15255944]; DLGAP1 (IntAct/BioGRID/HPRD) [PMID 12954649, 20573181]; DNM2 (BioGRID/HPRD) [PMID 11583995]; FXR1 (IntAct/BioGRID) [PMID 21653829]; GKAP1 (IntAct) [PMID 15647492]; H4C1 (IntAct/BioGRID) [PMID 30021884]; H4C11 (IntAct/BioGRID) [PMID 30021884]; H4C12 (IntAct/BioGRID) [PMID 30021884]; H4C13 (IntAct/BioGRID) [PMID 30021884]; H4C14 (IntAct/BioGRID) [PMID 30021884]; H4C15 (IntAct/BioGRID) [PMID 30021884]; H4C16 (IntAct/BioGRID) [PMID 30021884]; H4C2 (IntAct/BioGRID) [PMID 30021884]; H4C3 (IntAct/BioGRID) [PMID 30021884]; H4C4 (IntAct/BioGRID) [PMID 30021884].
SHANK1 interacts with H4C5 (IntAct/BioGRID) [PMID 30021884]; H4C6 (IntAct/BioGRID) [PMID 30021884]; H4C8 (IntAct/BioGRID) [PMID 30021884]; H4C9 (IntAct/BioGRID) [PMID 30021884]; HOMER1 (HPRD) [PMID 10433269]; KCNJ6 (IntAct/BioGRID) [PMID 11087996]; KIF14 (BioGRID) [PMID 31586073]; KL (BioGRID) [PMID 35468874]; LRRC7 (IntAct) [PMID 15647492]; MAX (BIND) [PMID 12808131]; MCC (IntAct) [PMID 29144123, 30126976]; MDM2 (BioGRID) [PMID 35468874]; NEK4 (IntAct/BioGRID) [PMID 25798074]; PRMT2 (IntAct) [PMID 35914814]; RNF4 (BioGRID) [PMID 29180619]; RPS27A (BioGRID) [PMID 30021884]; RPS6KA2 (IntAct/HPRD) [PMID 16217014, 29144123, 30126976]; RPS6KA3 (HPRD) [PMID 16217014]; SHANK3 (IntAct/BioGRID) [PMID 20573181, 21653829, 23897824]; SHARPIN (BioGRID/HPRD) [PMID 11178875, 12753155]; SLC26A6 (IntAct) [PMID 29144123, 30126976]; SPTAN1 (BioGRID/HPRD) [PMID 11509555]; SSTR2 (BioGRID/HPRD) [PMID 10551867]; STAT1 (IntAct/BioGRID) [PMID 20936779]; TANC1 (HPRD) [PMID 15673434].
SHANK1 interacts with TBC1D10C (IntAct) [PMID 29144123, 30126976]; TMEM219 (IntAct) [PMID 29144123, 30126976]; TSC1 (IntAct/BioGRID) [PMID 21653829]; UBA52 (IntAct/BioGRID) [PMID 30021884]; UBB (BioGRID) [PMID 30021884]; UBC (BioGRID) [PMID 30021884]; USP8 (BioGRID) [PMID 29735556]; VEPH1 (IntAct) [PMID 29144123, 30126976]; WWTR1 (IntAct) [PMID 29144123, 30126976]; YAP1 (IntAct) [PMID 29144123, 30126976].